# CHST2

Organism: Homo sapiens
Source: Harmonizome dataset Pathway Commons Protein-Protein Interactions
Set type: interacting protein
Association: protein-protein associations from low-throughput or high-throughput protein-protein interaction data
Measurement: association by data aggregation

carbohydrate (N-acetylglucosamine-6-O) sulfotransferase 2. This locus encodes a sulfotransferase protein. The encoded enzyme catalyzes the sulfation of a nonreducing N-acetylglucosamine residue, and may play a role in biosynthesis of 6-sulfosialyl Lewis X antigen. [provided by RefSeq, Aug 2011] (NCBI Entrez Gene Database, 9435)

Genes (8):
OMD, MYC, OGN, FMOD, KERA, PRELP, LUM, ACAN

Link: http://www.ncbi.nlm.nih.gov/gene/9435
